negative regulation of sodium ion import across plasma membrane
Canis lupus familiaris, Gene Ontology annotations

Any process that stops, prevents or reduces the frequency, rate or extent of sodium ion import across the plasma membrane.

Identifier: GO:1903783
Synonyms: down regulation of sodium ion import across plasma membrane; down-regulation of sodium ion import across plasma membrane; downregulation of sodium ion import across plasma membrane
Parent terms: is a negative regulation of sodium ion transmembrane transport; is a regulation of sodium ion import across plasma membrane
Regulates: negatively regulates sodium ion import across plasma membrane
Aspect: biological process
Evidence codes: IEA electronic annotation

Genes annotated directly (1):
- NEDD4L (NEDD4 like E3 ubiquitin protein ligase): involved in, IEA
